HAND2 (heart and neural crest derivatives expressed 2)
Homo sapiens, ChEA3 tissue library, liver

Content: genes co-expressed with the factor in samples of this tissue

Co-expressed genes (300):
SMTNL2, EGFL6, PDPN, CCDC184, DES, PRDM6, RUNX1T1, OGFRL1, TUBA3D, ADAM33, BOC, PDZRN3, DIRC3, SLIT3, PRICKLE2, FXYD6, TUBA3E, RFLNA, EFNB3, MATN2, CHSY3, CPZ, SLC7A4, MAGEL2, RSPO2,
HSPB7, CILP, LRRN4, SIGLEC8, NTF3, FRZB, TMEM132C, COLEC12, COL21A1, PDE1A, MMP23B, GATA6, CADM3, FBLN2, HPCAL4, CDX1, ADRB3, INMT, RP11-262H14.11, RP11-204M4.2, SIGLEC10, NDN, CIBAR1, ADAMTS1, RP11-113C12.4,
CRISPLD1, FGF10, TMEM98, OR8T1P, RCN1, OR5BT1P, MEST, RP11-834C11.7, COL3A1, NAP1L3, SERPINE3, AC007283.4, TYRP1, OR6U2P, CERS6, LMOD1, IGSF10, RP11-553K23.2, FXYD6-FXYD2, TUBA3GP, PABPC5, PAPLN, TMEM26, ARHGAP28, RSPO1,
ORAI3, SSPN, PRICKLE1, CCDC196, TMEM200C, RP11-1277A3.2, ACOT6, GUCY1A2, SPTLC1P1, CRISPLD2, AP002884.2, ADAMTS5, GCSHP3, CACNA1C, SIGLEC12, SCN3A, PPIEL, CLDN34, BNC1, BNC2, CNTN4, SPON1, SIGLEC22P, SAA2-SAA4, COL8A2,
EGFLAM, ZBED1, RP11-572F4.1, KIAA0040, MGAT2, TPTE2P5, ZFP92, PODN, RP11-727A23.1, DCP1A, CTD-2207L17.1, PTPRQ, AC092835.2, ZNRF2P2, LHX2, RP11-702H23.2, GPR79P, TEX12, RP11-475I24.9, PLAC9, LMAN1L, PPP2R2D, NT5C1B, OR6M3P, ALOX15,
C11orf97, MATN1, RP4-777O23.3, NUTF2P2, CEP164P1, LILRA3, NSG1, UBE2Q2P6, RP11-111F5.5, RP11-1036E20.7, NUS1P2, RP11-104G3.2, ENPP7P1, ARMH4, MT1X, MRPL35P3, MT1DP, XXBAC-BPG181B23.6, SMIM2, HNRNPCP2, RP11-403I13.9, RP11-128B16.5, OR5AK2, AC005779.2, FBLN5,
RNASE4, RP11-403I13.4, TMED11P, IMPA1P1, MTUS2, RP11-763B22.3, PSMB3P2, MT1CP, RP11-369J21.13, AC144568.4, RP11-697N18.3, DPY19L4, BMS1P3, C7, SNRPCP17, TRIOBP, PGA5, VPS11, HCG22, RP11-343C2.9, ENPP7P4, UBE2L2, RP11-84A14.6, RP11-98L12.2, ANK3,
MUC22, PFN1P3, BMS1P21, AC007228.8, CCDC179, FAM25A, SLC30A5, CCM2L, RP11-236F9.2, RP11-403P17.5, ST13P5, FAM238A, CLCA4, BMS1P4, TMEM260, PGBD4P3, PCBP2P1, PTEN, CALML3, SCGB1A1, IDI2, GLUD1P6, RP11-885B4.2, TNNI3K, CDR1,
HSFY2, SPINK7, PSPC1P1, IQSEC3, LRRC77P, CTD-2285G11.1, RP11-157L3.6, ZP3RP, COL11A1, BP-2171C21.2, RP11-342A23.1, API5P2, YTHDF3, EEF1DP2, ERICH6, RP11-343C2.7, RP11-456N14.6, XX-FW81066F1.2, RP5-937E21.8, SLC6A21P, CLCP1, TSSK1B, AC007389.1, RP11-1221G12.2, BMS1P7,
RP11-15B24.3, UBXN8, ADAMTS9, FADS2B, AL365273.1, AC025263.3, OR5AK1P, AC243587.1, HMGN2P5, OR2C3, RP11-17M15.2, HNRNPA1P7, RP4-614O4.11, SEC16B, RP11-741G21.1, CTD-2547E10.6, TRIM26BP, RP13-210D15.4, CCDC192, PINK1, RP11-508N22.9, RPL13P6, RP11-303G3.6, CRABP1, PPP1R2P2,
RP11-382B18.5, COX7BP2, RP11-505K9.4, STRIP1, ANKRD7, RP11-407P15.1, RP11-274B21.13, LRRC74BNL, MRPS6P2, AC018735.1, CCPG1, RP11-25H11.1, C3orf80, ESRRAP2, SRP54-AS1, RP11-266K4.1, OSR2, DEFB109D, H3P4, ZNF839P1, DEFB109B, ADAM20P1, SAA1, RPS21P4, ADAD2,
MED28P7, PCBP2, SULF2, CTC-312O10.2, SCAMP1, RP11-248C1.3, RP11-10G12.2, NUP210P3, HNRNPA1P62, RPL23AP51, SLPI, SFTA3, FAM25BP, RP11-605P22.1, RP11-346J10.2, LINC00674, GS1-259H13.13, RP11-73B2.6, ZNF705A, RSU1P3, RPSAP41, FBP2, AC000095.12, RP11-795F19.5, AC073135.8
